# GO0050793 regulation of developmental process

Organism: Mus musculus
Source: miEAA, miRWalk GO mature

microRNAs (5):
- mmu-miR-124-3p
- mmu-miR-146a-5p
- mmu-miR-150-5p
- mmu-miR-206-3p
- mmu-miR-34a-5p
